GSK3A
Homo sapiens, Harmonizome dataset KEA Substrates of Kinases

glycogen synthase kinase 3 alpha. This gene encodes a multifunctional Ser/Thr protein kinase that is implicated in the control of several regulatory proteins including glycogen synthase, and transcription factors, such as JUN. It also plays a role in the WNT and PI3K signaling pathways, as well as regulates the production of beta-amyloid peptides associated with Alzheimer's disease. [provided by RefSeq, Oct 2011] (NCBI Entrez Gene Database, 2931)

Link: http://www.ncbi.nlm.nih.gov/gene/2931
Set type: kinase
Association: substrate-kinase associations from low-throughput or high-throughput phosphoproteomics data
Measurement: association by data aggregation

Genes (43):
ACLY, ANAPC1, ANKRD28, ARHGAP31, AXIN1, BCL2L1, BCL3, BICD1, CCND1, CCNE1, CEBPA, CREB1, CREM, CTNNB1, DPYSL2, EIF2B5, FOXO1, FRAT2, GSK3A, HSF1, IRS2, JUN, LRP6, MAPT, MCL1,
MITF, MYC, MYLK, NDRG1, NEUROG2, NFATC1, NIFK, PKD2, PPP2R5C, PRKAR2A, PSEN1, PXN, RCAN1, SERPINB2, SGK1, TBX21, TCEAL1, TP53
